# aneurysms

Organism: Homo sapiens
Source: Harmonizome dataset GeneRIF Biological Term Annotations
Set type: biological term
Association: gene-biological term associations from literature-supported statements describing functions of genes
Measurement: association by literature curation

Genes (105):
CARD8, CXCL11, MAPK1, DAB2IP, LRP1, CRP, MMP1, HEY2, VCAN, AAA1, HP, PTGER4, SPP1, MMP9, CX3CR1, SPARC, SERPINA3, APOE, CXCR3, CSF2, COL1A2, KLK4, PRDX1, FGF2, TGFBR2,
S1PR3, EFEMP2, CXCL8, ACE, LCN2, TGFBR1, MIR516A2, MYH11, MMP2, FBN2, PTGS2, ENG, FBN1, HSPG2, MTHFR, RTN4, IGES, HLA-DQA1, ANXA2, MIR29B1, IL1A, STAT1, NLRP3, VEGFA, CXCL10,
CXCL12, PEPD, ACTA2, SMAD3, IL10, S1PR2, CXCR4, KCNN2, PPIA, TGM2, BSG, IL1B, CCR5, TIMP1, MMP3, NOTCH1, CCR2, BAK1, SLC2A10, MIR29B2, S1PR1, TIMP2, MIR155, KLF5, IFNG,
NOTCH3, CXCL9, MIR195, MIF, COL3A1, VHL, TNF, CTSL, MAPK3, CX3CL1, IL6, CCN2, RAC1, MIR516A1, MIR1260A, TGFB1, MMP8, TNFSF12, ALOX5AP, MMP13, SMAD2, COL4A1, PRKG1, RELA, LRP5,
KLF4, NOS3, PTGES, LPA, MPO
